Transcription factor: E4F1 (E4F transcription factor 1)
Species: Homo sapiens
Database: ChEA3 tissue library, skin
Content: genes co-expressed with the factor in samples of this tissue

Co-expressed genes (300):
TMEM259, RHOT2, C1orf159, DUS1L, ANAPC2, MIGA2, MIB2, ZFTRAF1, CAPN15, PPP1R16A, INTS11, ABHD17A, FBXL6, FAAP100, STK11, SCRIB, PFKL, TBCD, TELO2, HGS, PUF60, INO80E, MBD3, TAF6L, TAOK2,
DUS3L, NEURL4, SBF1, TRABD, STARD3, MAN2C1, DGKZ, ZNF316, SH3GLB2, USP19, INTS1, ZNF205, SNRNP70, CLUH, TRMT2A, UBE2J2, OGFR, IL17RC, FZR1, ACADVL, STRN4, RABL6, SCAP, CSNK1G2, ACAP3,
PHRF1, RNF126, RANGAP1, SMG5, DNM2, EML3, NELFB, VPS51, CACTIN, ZNF512B, FBF1, TBL3, REXO1, DGCR2, SIN3B, ARFGAP1, ATAD3B, DVL1, CLASRP, PPAN, GNB2, GRK2, USP20, SPSB3, FASTK,
PPP6R2, DDX54, TUBGCP6, ATG4D, PPP1R12C, DCAF15, GRK6, EIF3G, ENGASE, CENPT, HSF1, FBXL19, KAT2A, RPUSD1, TMEM129, FKBP8, AKT2, PCNX3, MAPK8IP3, CCAR2, GLI4, RTEL1-TNFRSF6B, MRPS34, NDOR1, ZNF598,
PTGES2, RBM42, KMT2B, CXXC1, GAK, COPE, PICK1, TNK2, KATNB1, TBC1D9B, GUK1, DHX34, LEMD2, GTPBP6, XAB2, EDC4, CDC37, SGSM2, TRIR, SYMPK, PPM1F, RABEP2, ATP13A1, TRAF7, PIGQ,
SLX9, TP53I13, ZNF653, KIFC3, UPF1, APH1A, LRSAM1, KLHL17, NPEPL1, D2HGDH, PNKP, ADAT3, TEPSIN, MED22, AKAP8L, BRF1, SENP3, STUB1, E2F4, RALY, CD2BP2, ARL6IP4, THOP1, KIFC2, RER1,
HDAC10, BTBD2, NAPRT, TPRN, ADRM1, PPP1R14B, ATXN7L3, SLC66A2, ATAD3A, FAM193B, TNPO2, SGSM3, ZBTB22, RASSF7, SLC27A4, ZNF787, DOHH, CEP170B, DNAJC5, TMUB1, FBXW5, SH2B1, CENPB, GPS1, RNF40,
MTA2, CPSF1, NOC2L, TMEM250, TSNARE1, PPFIA3, TYK2, BAG6, ZNF777, RPS6KA4, SUN2, NUDT8, MTA1, CIC, VPS4A, PAQR4, PSMD3, TRMT61A, GNA11, USF2, TRMT1, NCLN, SLC2A4RG, CHMP1A, NISCH,
PPP6R1, RUSC1, ULK3, GIGYF1, ADAM15, FAM174C, TRMU, WASH3P, TSSC4, WASH7P, ABHD16B, U2AF2, ESRRA, SELENOO, TUBB4B, EEF1D, PTPA, RECQL4, CAPN10, LRRC45, AKT1, LZTS2, RPS6KB2, TSSK6, XRCC3,
NSMF, WASH6P, ZBTB45, CLPTM1L, CDC34, TAF1C, CTDP1, MTCH1, ZBTB7B, EPN1, POLRMT, MACROD1, AP5Z1, MOGS, TSEN34, GPAA1, SLC33A2, RAB40C, MAP3K6, DGKQ, AP1B1, SF3A2, EVI5L, ZMYND19, HIP1R,
NDUFV1, RAB35, TSR3, USP5, MAN1B1, MAZ, GLTPD2, PKP3, ZNF335, NUMA1, ABCB8, RALGDS, DEF8, ARMC5, STK11IP, NOC4L, SDHAF1, CLTB, PCBP4, UBTF, DAZAP1, NADK, ACIN1, KDM5C, GGA1,
LLGL1, WIZ, CYC1, PRELID1, CNTROB, PIEZO1, RECQL5, DDX49, UBXN6, CORO1B, BAP1, GTF3C1, CCDC61, WASH2P, KCTD17, MAF1, MED24, RRP7A, PKD1P6, MZT2B, ARHGEF1, MEPCE, RP11-80H5.5, MAP2K7, SNAPC4
